Relations of Homo sapiens RECK in curated interaction databases, through Pathway Commons

RECK interacts with ACOX1 (IntAct/BioGRID) [PMID 28514442, 33961781]; ADAM12 (BioGRID) [PMID 32296183]; BMF (BioGRID) [PMID 32296183]; C22orf39 (BioGRID) [PMID 32296183]; CCN3 (BioGRID) [PMID 32296183]; CEP44 (BioGRID) [PMID 21516116]; CFP (BioGRID) [PMID 32296183]; CTH (BioGRID) [PMID 25416956, 32296183]; CTIF (BioGRID) [PMID 32296183]; CYSRT1 (BioGRID) [PMID 32296183]; DDX39A (BioGRID) [PMID 32393512]; DISC1 (BioGRID) [PMID 32296183]; DYRK1A (IntAct) [PMID 35914814]; EFHC2 (BioGRID) [PMID 32296183]; ERBB2 (IntAct) [PMID 21255571]; GLRX3 (BioGRID) [PMID 32296183]; HNRNPL (BioGRID) [PMID 28611215]; IFNA4 (IntAct/BioGRID) [PMID 28514442, 33961781]; INCA1 (BioGRID) [PMID 32296183]; KEAP1 (BioGRID) [PMID 25416956, 32296183]; KIF14 (BioGRID) [PMID 31586073]; KLHL20 (BioGRID) [PMID 32296183]; KRT40 (BioGRID) [PMID 25416956]; KRTAP10-8 (BioGRID) [PMID 32296183]; KRTAP13-2 (BioGRID) [PMID 32296183].
RECK interacts with KRTAP26-1 (BioGRID) [PMID 32296183]; KRTAP3-1 (BioGRID) [PMID 32296183]; LCN1 (BioGRID) [PMID 32296183]; MCCC2 (IntAct/BioGRID) [PMID 28514442, 33961781]; MEOX2 (BioGRID) [PMID 25416956, 32296183]; MLPH (BioGRID) [PMID 32296183]; MMP9 (HPRD) [PMID 9789069]; MTNR1B (IntAct/BioGRID) [PMID 26514267]; NBPF19 (BioGRID) [PMID 32296183]; NDUFB7 (BioGRID) [PMID 32296183]; NOTCH2NLA (BioGRID) [PMID 25416956, 32296183]; NR4A3 (BioGRID) [PMID 32296183]; NUDT16L1 (BioGRID) [PMID 32296183]; ONECUT1 (BIND) [PMID 14988562]; OXER1 (BioGRID) [PMID 32296183]; PRIM2 (BioGRID) [PMID 32296183]; REL (BioGRID) [PMID 25416956]; SPSB2 (BioGRID) [PMID 32296183]; SSC4D (BioGRID) [PMID 32296183]; TCF4 (BioGRID) [PMID 25416956, 32296183]; TEKT4 (IntAct/BioGRID) [PMID 25416956, 31515488, 32296183]; TRIM39 (BioGRID) [PMID 25416956]; TRIM69 (IntAct/BioGRID) [PMID 21516116, 25416956, 32296183]; TXN2 (BioGRID) [PMID 33961781]; USHBP1 (BioGRID) [PMID 25416956].
RECK interacts with ZNF438 (BioGRID) [PMID 32296183]; ZNF704 (BioGRID) [PMID 32296183].